Organism: Mus musculus
Source: Mouse Genome Informatics, Mammalian Phenotype annotations of single-gene genotypes

Genes whose perturbation gives this phenotype (3):
- Nub1 (negative regulator of ubiquitin-like proteins 1): Nub1<tm1b(EUCOMM)Hmgu>/Nub1<tm1b(EUCOMM)Hmgu>
- Ube3c (ubiquitin protein ligase E3C): Ube3c<tm1b(EUCOMM)Hmgu>/Ube3c<tm1b(EUCOMM)Hmgu>
- Pepd (peptidase D): Pepd<tm1b(KOMP)Wtsi>/Pepd<tm1b(KOMP)Wtsi>

Phenotype: decreased CD5-positive Ly6C-positive T cell number
reduction in the number of CD5-positive T cells expressing the memory marker Ly6C
Identifier: MP:0013691
Synonyms: reduced CD5-positive Ly6C-positive T cell number
Parent terms: is a decreased CD5-positive T cell number; is a abnormal CD5-positive Ly6C-positive T cell number
